Organism: Mus musculus
Source: Gene Ontology annotations
Aspect: molecular function
Evidence codes: IEA electronic annotation; ISO sequence orthology; ISS sequence or structural similarity

Genes annotated directly (1):
- Hdac10: enables, IEA; ISS; ISO

GO term: acetylputrescine deacetylase activity
Catalysis of the reaction: N-acetylputrescine + H2O = acetate + putrescine.
Identifier: GO:0047609
Parent terms: is a hydrolase activity, acting on carbon-nitrogen (but not peptide) bonds, in linear amides; is a deacetylase activity
